Structure: surface ectoderm of genital tubercle
Species: Mus musculus
Database: Alliance of Genome Resources curated wild-type expression
Identifier: EMAPA:36315
Parent terms: part of genital tubercle
Aspect: anatomical structure

Genes expressed here (5):
- Dlx2 (distal-less homeobox 2): (TS20, immunohistochemistry) PMID:7965042
- Trp63 (transformation related protein 63): (TS19, RNA in situ) PMID:21042780; (TS20, RNA in situ) PMID:21042780
- Sox9 (SRY (sex determining region Y)-box 9): (TS23, immunohistochemistry) PMID:27989796
- Pdgfc (platelet-derived growth factor, C polypeptide): (TS20, RNA in situ) PMID:10960785
- Pdgfa (platelet derived growth factor, alpha): (TS22, knock-in reporter) PMID:25166724
